Organism: Rattus norvegicus
Source: miEAA, miRWalk GO mature

microRNAs (6):
- rno-miR-133b-3p
- rno-miR-214-3p
- rno-miR-24-3p
- rno-miR-320-3p
- rno-miR-378a-3p
- rno-miR-494-3p

microRNA set: GO0046777 protein autophosphorylation
